Organism: Xenopus laevis
Source: Gene Ontology annotations
Aspect: biological process
Evidence codes: IMP mutant phenotype

Genes annotated directly (1):
- cav1.L (caveolin 1 L homeolog): acts upstream of or within, IMP PMID:33020520

GO term: swimming behavior
The response to external or internal stimuli that results in the locomotory process of swimming. Swimming is the self-propelled movement of an organism through the water.
Identifier: GO:0036269
Synonyms: swimming behaviour
Parent terms: is a locomotory behavior
